GO term: positive regulation of vesicle transport along microtubule
Species: Bos taurus
Database: Gene Ontology annotations
Description: Any process that activates or increases the frequency, rate or extent of vesicle transport along microtubule.
Identifier: GO:1901610
Synonyms: activation of microtubule-based vesicle localization; positive regulation of microtubule-based vesicle localization; up regulation of microtubule-based vesicle localization; up regulation of vesicle transport along microtubule; up-regulation of microtubule-based vesicle localization; up-regulation of vesicle transport along microtubule
Parent terms: is a positive regulation of intracellular transport; is a regulation of vesicle transport along microtubule
Regulates: positively regulates vesicle transport along microtubule
Child terms with annotated genes: positive regulation of anterograde synaptic vesicle transport (1)
Aspect: biological process
Evidence codes: IBA biological aspect of ancestor; IEA electronic annotation

Genes annotated directly (1):
- STK11 (serine/threonine kinase 11): involved in, IBA; IEA

Further genes annotated to more specific terms (1):
- BORCS5 (BLOC-1 related complex subunit 5)
